PAN3 (Saccharomyces cerevisiae): relations recorded in curated interaction databases

PAN3 interacts with CCR4 (BioGRID) [PMID 29158339]; CCT7 (IntAct) [PMID 19536198]; NAB2 (BioGRID) [PMID 19840948]; PAB1 (IntAct/BioGRID) [PMID 15169912, 16429126, 17595167]; PAN2 (IntAct/BioGRID) [PMID 8816488, 11805826, 15169912, 16429126, 16554755, 18719252 and 3 more]; SPC25 (IntAct/BioGRID) [PMID 18719252]; SSA1 (IntAct) [PMID 16429126, 19536198]; SSA2 (IntAct) [PMID 19536198].
PAN3 is in a complex with PAN2 (IntAct) [PMID 8816488, 14681455, 19596809, 23337855, 24880344].